# branching morphogenesis of an epithelial tube

Organism: Drosophila melanogaster
Source: Gene Ontology annotations
Aspect: biological process
Evidence codes: IMP mutant phenotype

The process in which the anatomical structures of branches in an epithelial tube are generated and organized. A tube is a long hollow cylinder.

Genes annotated directly (2):
- arm (armadillo): involved in, IMP PMID:11003842
- wg (wingless): involved in, IMP PMID:11003842

Further genes annotated to more specific terms (60):
- Cdc42 (Cell division cycle 42)
- Lam (Lamin)
- dnd (dead end)
- dmt (dalmatian)
- Ptp10D (Protein tyrosine phosphatase 10D)
- Moe (Moesin)
- dysf (dysfusion)
- bs (blistered)
- sty (sprouty)
- ago (archipelago)
- Zpr1 (Zpr1)
- Vha100-1 (Vacuolar H[+] ATPase 100kD subunit 1)
- Hph (HIF prolyl hydroxylase)
- pyd (polychaetoid)
- CG14933 (uncharacterized protein)
- Ptp4E (Protein tyrosine phosphatase 4E)
- rhea (rhea)
- Cds (CDP-diacylglycerol synthase)
- TSG101 (Tumor susceptibility gene 101)
- heca (headcase)
- rl (rolled)
- shot (short stop)
- form3 (formin 3)
- noc (no ocelli)
- Nsf2 (N-ethylmaleimide-sensitive factor 2)
- seq (sequoia)
- Mkp3 (Mitogen-activated protein kinase phosphatase 3)
- Gyc76C (Guanylyl cyclase at 76C)
- bnl (branchless)
- shg (shotgun)
- foi (fear-of-intimacy)
- VhaAC39-2 (Vacuolar H[+] ATPase AC39 subunit 2)
- ttk (tramtrack)
- par-6 (par-6)
- btl (breathless)
- gammaCOP (Coat Protein (coatomer) gamma)
- Spn43Aa (Serpin 43Aa)
- Zyx (Zyxin)
- Vha13 (Vacuolar H[+] ATPase 13kD subunit)
- VhaPPA1-1 (Vacuolar H[+] ATPase PPA1 subunit 1)
- baz (bazooka)
- Slik (Sterile20-like kinase)
- esg (escargot)
- tau (tau)
- trn (tartan)
- stac (staccato)
- CCT3 (Chaperonin containing TCP1 subunit 3)
- ed (echinoid)
- aPKC (atypical protein kinase C)
- Dsor1 (Downstream of raf1)
- Ras85D (Ras oncogene at 85D)
- caps (capricious)
- Raf (Raf oncogene)
- mTor (mechanistic Target of rapamycin)
- pnt (pointed)
- Rheb (Ras homolog enriched in brain)
- Sec5 (Secretory 5)
- put (punt)
- Vha26 (Vacuolar H[+]-ATPase 26kD subunit)
- VhaAC39-1 (Vacuolar H[+] ATPase AC39 subunit 1)

Identifier: GO:0048754
Parent terms: is a tube morphogenesis; is a morphogenesis of a branching epithelium; part of epithelial tube morphogenesis
Child terms with annotated genes: tube fusion (21); branching involved in open tracheal system development (62)
